Organism: Mus musculus
Source: miEAA, miRTarBase mature

microRNAs (3):
mmu-miR-3473d, mmu-miR-343, mmu-miR-674-5p

microRNA set: Ppil4
